Organism: Homo sapiens
Source: DisGeNET, all sources
Class: Anatomical Abnormality

Score 0.3 or more (1):
- HOXA3 (homeobox A3)

Score 0.1 to 0.3 (1):
- PIK3CA (phosphatidylinositol-4,5-bisphosphate 3-kinase catalytic subunit alpha)

Score below 0.1, mostly text-mined (28):
PIK3CD AKT1 PIK3CB PIK3CG EPHB2 MAPK1 FLT4 PTEN SLC2A1 ANXA6 ATIC COL17A1 CTNNB1 EIF4EBP1 KRAS LAD1 LTA PECAM1 PKD1 PKD2 PRKAA1 PRKAA2 PRKAB1 RASA1 RIT1
FBLIM1 GOPC UBASH3B

Disease: Lymphatic Abnormalities
UMLS: C0398368
